Disease: developmental and epileptic encephalopathy 2
Species: Rattus norvegicus
Database: Alliance of Genome Resources disease annotations
Description: A developmental and epileptic encephalopathy characterized by X-linked dominant inheritance of seizure onset in the first months of life, intellectual disability, and poor motor control that has material basis in mutation in the CDKL5 gene on chromosome Xp22.
Identifier: DOID:0080467
Synonyms: atypical Rett Syndrome, CDKL5-related; CDKL5-RELATED DISORDER; DEE2; early infantile epileptic encephalopathy 2; EIEE2; ISSX2
Parent terms: is a early infantile epileptic encephalopathy; is a X-linked dominant disease; is a developmental and epileptic encephalopathy; is a Rett syndrome
Evidence codes: IEA electronic annotation

Associated genes (1):
- Cdkl5 (cyclin-dependent kinase-like 5): implicated via orthology, IEA based on CDKL5 (Hsa), Cdkl5 (Mmu); IEA based on CDKL5 (Hsa)
